# Dopamine clearance from the synaptic cleft

Organism: Homo sapiens
Source: miEAA, miRPathDB Reactome mature

microRNAs (2):
hsa-miR-5000-5p, hsa-miR-513b-5p
